epithelial cell proliferation
Gallus gallus, Gene Ontology annotations

The multiplication or reproduction of epithelial cells, resulting in the expansion of a cell population. Epithelial cells make up the epithelium, the covering of internal and external surfaces of the body, including the lining of vessels and other small cavities. It consists of cells joined by small amounts of cementing substances.

Identifier: GO:0050673
Parent terms: is a cell population proliferation
Child terms with annotated genes: endothelial cell proliferation (12); keratinocyte proliferation (4); type B pancreatic cell proliferation (3); urothelial cell proliferation (1); hepatocyte proliferation (3); melanocyte proliferation (3)
Aspect: biological process
Evidence codes: IEA electronic annotation

Genes annotated directly: involved in, IEA (4):
C6orf89, FGF10, NRBP1, YAP1

Further genes annotated to more specific terms (25):
CEBPB LOXL2 PROK2 CFAP100 BGLAP CD34 NFKBIZ PRKX ITGB1BP1 NOX5 SERPINB1 FAP IL6 CCN3 FERMT1 DLG1 LOC419080 TBX2 TEK BMP4 EREG BMPR2 TGFA A0A8V0YFC0 ERN1
